# regulation of protein metabolic process

Organism: Saccharomyces cerevisiae S288C
Source: Gene Ontology annotations
Aspect: biological process
Evidence codes: IEA electronic annotation; IGI genetic interaction

Any process that modulates the frequency, rate or extent of the chemical reactions and pathways involving a protein.

Genes annotated directly (2):
- TIF4631 (translation initiation factor eIF4G): involved in, IGI with UniProtKB:Q96QK1 PMID:25533483
- TPA1 (oxidative DNA demethylase): involved in, IEA

Further genes annotated to more specific terms (278):
AAT2, ACM1, AEP1, AHK1, AMA1, ASC1, ATP22, BLM10, BMH1, BMH2, BRO1, BSC5, BSD2, BUB3, CAF20, CAM1, CBP3, CBP6, CBS1, CBS2, CDC11, CDC12, CDC20, CDC33, CDC39,
CDC6, CDH1, CIP1, CLU1, COA3, COX14, CSI1, CSN9, CTH1, CTK1, CTK2, CTK3, DBF4, DBP1, DCN1, DED1, DHH1, DOM34, DPC29, EAP1, EBS1, ECM32, EDC1, EDC2, EFB1,
EFM2, EFM4, EFT1, EFT2, ELP2, ELP3, ELP4, ELP6, ESC2, ESS1, FUN12, GCD1, GCD11, GCD2, GCD6, GCD7, GCN1, GCN2, GCN20, GCN3, GIR2, GIS2, GLE1, GPG1, GUF1,
HBS1, HOS2, HPM1, HRD3, HSE1, HSF1, IKI1, IKI3, IPA1, IRC3, ITT1, KAP95, KSP1, LAG2, LOC1, LSO2, MAC1, MAD2, MAD3, MBA1, MCX1, MDG1, MDM38, MIP6, MKT1,
MND2, MOB2, MPT5, MRK1, MRPL1, MRPL23, MRX10, MRX4, MSS51, MTQ1, MTQ2, NAM7, NCE102, NEW1, NPL3, NST1, NUP53, NUP60, OAZ1, PAB1, PAT1, PBI2, PBP1, PCI8, PES4,
PET111, PET122, PET309, PET494, PET54, PEX22, PFK2, PHB1, PHB2, PIB1, PPH21, PPH22, PSD1, PSE1, PSK2, PTC3, PTH2, PUF3, PUF4, PUF6, RIM4, RKM5, RMT2, RPB4, RPB7,
RPL16A, RPL16B, RPL5, RPN1, RPN10, RPN11, RPN2, RPN3, RPP1B, RPS10A, RPS10B, RPS2, RPS25A, RPS25B, RPS30A, RPS30B, RPS9B, RPT1, RPT2, RRI1, RRI2, RSP5, RUB1, RUP1, SAN1,
SBP1, SCD6, SCM3, SFM1, SIZ1, SKP1, SLF1, SLH1, SLI15, SMY2, SNF1, SOV1, SPO16, SPO22, SRO9, SSC1, SSD1, SSP2, STE5, STM1, STP22, SUF16, SUF17, SUF20, SUF23,
SUP51, SYH1, TEF1, TEF2, TFS1, tH(GUG)Q, TIF1, TIF2, TIF4632, TIF5, TIS11, tL(UAA)Q, TMA108, TPD3, TPK2, TPK3, TRL1, TRM9, TUB4, TYC1, UBP6, UFD2, UPF3, USA1, VPS27,
WHI3, YDL177C, YET1, YET2, YET3, YGR054W, YIH1, YJR084W, YLR179C, YML6, YNCA0006C, YNCB0001W, YNCB0005C, YNCB0006W, YNCB0012W, YNCD0001W, YNCD0006W, YNCD0008W, YNCD0019C, YNCD0020W, YNCE0004C, YNCE0005W, YNCE0013W, YNCE0021C, YNCF0008C,
YNCG0003C, YNCG0011W, YNCG0025C, YNCG0027W, YNCG0039W, YNCG0043C, YNCG0046W, YNCH0001W, YNCH0004C, YNCJ0017C, YNCJ0023C, YNCK0004W, YNCK0012C, YNCL0002C, YNCL0049C, YNCM0007C, YNCM0009C, YNCM0020W, YNCN0020C, YNCO0004C, YNCP0009W, YNCP0016W, YNCP0023W, YOR302W, YPR096C,
YTA6, ZIP1, ZIP2

Identifier: GO:0051246
Synonyms: regulation of protein metabolism
Parent terms: is a regulation of macromolecule metabolic process; is a regulation of primary metabolic process
Regulates: regulates protein metabolic process
Child terms with annotated genes: regulation of translation (193); regulation of proteolysis (7); regulation of protein modification process (57); regulation of protein catabolic process (25); positive regulation of protein metabolic process (101); negative regulation of protein metabolic process (110); regulation of protein maturation (3); regulation of amyloid fibril formation (1)
